Transcription factor: HSFB2A (AT5G62020)
Species: Arabidopsis thaliana
Database: AGRIS AtRegNet

DAP-seq targets, PMID 27203113 (1102):
CLV2, AT3G47070, SS4, PUM4, REV, AT1G13010, SCY1, AT1G24267, AT1G51980, BI1, HSP17.6A, AT3G15520, AT4G06702, AT2G20362, RPS4, AT1G31935, AT5G41780, AT1G04645, LCR56, AT4G13965, CESA1, PLDP2, DGL, ATL2, AT1G03070,
AT1G16230, FRL2, RLP19, AT1G43575, AT2G47410, AT5G32072, AT5G35995, AT1G24420, AT5G19190, AT3G66654, HIRA, FBA8, VDAC4, AT5G18970, AT3G62620, CYP707A4, AT3G48220, AT3G49320, AT4G21890, IMK2, AT5G24100, AT1G11730, BRL1, AT4G01575, AT5G10890,
MYC2, CYP71B28, AT4G39230, AT1G01115, AT1G25530, AT3G19080, AT5G13130, AT2G25330, AT5G20447, BAM6, HSP70T-2, AT1G18910, DIM1A, AT2G37440, HA5, AT1G30710, LIS, TAF7, AOP1, AT2G24513, AT2G45090, AT1G50140, AT5G27300, AT1G15090, AT3G10980,
RABB1a, AT5G04000, KCS16, CYP71B11, SCAR4, AT5G25280, AT3G52860, AT4G00940, AT5G39895, AT4G30030, AT1G54530, AT2G46900, emb1417, LAF1, AT4G22066, GRF5, AT3G27360, AT5G40100, AT1G59725, AT3G10240, AT3G62580, ASY3, AT5G62770, AT2G36220, DGS1,
AT1G66060, AT1G07400, AT1G32040, STP14, AT1G14390, AT5G48575, CYP708A3, AT3G53910, KING1, AT2G02160, GulLO3, RTFL17, AT4G25070, AT1G77680, AT5G02450, CYP96A13, PRT6, PELPK1, AT1G74240, AT5G42760, DCL4, AT3G03140, HDT4, FER4, AT1G43600,
FLS3, AT2G07650, AT1G26800, AT5G57250, AT1G13340, AT5G62970, HOS15, AT5G37072, AT2G13660, SIP1, AT5G06420, AT4G20160, AT1G21670, AT5G25170, AT3G30719, AT1G78330, mtACP2, CLPB2, bHLH115, AT4G08800, ALA1, AT4G29690, AT1G11880, AT2G04120, MKK2,
KCS9, ARASP, VAM3, AT1G42480, AGL94, ALMT12, AT2G06140, AT3G57490, AT2G20560, SEU, AT2G29620, AT1G20430, AT4G01260, AT3G59350, AT5G53815, AT2G18820, PPI1, TPS2, AT1G73380, SR30, AT2G34890, AT1G65190, AT1G31335, AT5G57400, GTA2,
AT4G08910, PRORP1, AT3G55720, AT3G17350, SK1, AT2G29820, PEL3, AT1G49938, OSB4, PGSIP4, AT3G26775, AT5G43211, MIR395e, AT1G35513, AT1G26920, AT3G55840, ASD2, AT4G04150, NPC4, EMB3108, COBL2, MEE50, AT1G26680, AT3G52050, IMS2,
HAP8, GATA14, AT3G60380, AT1G52420, CP1, PRR7, VPS37-1, VSR1, AT3G04930, TSO1, CID9, PEN2, CKS, AT2G42550, MAP1D, AT1G22830, UKL2, CDC48B, AT1G68040, RCD1, AT3G07870, AT-HF, PNM1, AT5G52450, AT5G09890,
GRX4, AT5G08250, AT1G10417, AT2G42490, AT2G41840, SPD1, ZR3, AT1G74875, GA20OX5, HR4, cpHsc70-2, AT4G05620, P5CS1, HD2C, MKS1, AT1G52343, AT4G19150, AT4G29905, HSL1, AT4G06700, AT2G16595, AT1G66650, AT1G76470, SLP1, AT4G32820,
AT4G18450, AT2G43500, AT2G25480, NFU4, AT5G02660, CYP71B8, DDB1A, AT3G09580, AT2G35742, PRN, AT2G24755, CYP705A33, AT3G59980, FBH2, AT5G42120, PFK4, SBE2.1, TTL4, AT1G11110, UBA 2, TPP, AT1G13195, MIR157d, PCNA1, AT1G69430,
MUR3, MAKR6, AT3G06840, AT2G27740, AT1G23200, RIP5, AT4G12240, CLA1, AT1G09421, AT1G77530, CYP71B33, AT3G11770, AT5G11610, AT5G35960, AT2G34670, AT2G25790, TOPP1, AT4G24330, CAM7, DAA1, BAS1, AT4G06635, AT5G03435, HB22, AT4G09012,
AT4G08033, PLC4, KRP2, AT2G24030, AT1G76360, AGL67, AT1G76350, AT1G65090, AT5G44250, AT3G44140, AT3G14890, AT2G05920, AT4G13611, AT5G35926, NAPRT1, AT4G06619, AT1G20220, AT5G56700, MAPKKK6, ATPMEPCRD, AT2G20080, AT2G31902, AT2G39690, RPI2, RTM2,
OLI2, IKU2, AT1G21529, AT5G55970, HSP90.1, AT5G03440, AT1G68552, AT1G52370, PKR2, Hsp70-15, IDD5, emb1997, NRT1.8, CDC48, AT1G77932, AT1G79640, UEV1D-4, AT5G09700, UCNL, AT2G45340, AT1G12330, AT4G08267, AT5G03460, AT3G01030, AT5G41774,
AT1G26090, TOM3, TPPH, DSK2, AT2G17190, AT5G61570, AT1G43150, AT4G00500, AT1G07220, GC4, AGT2, CYP94B2, AT3G12050, AT4G39790, AT2G43141, SYN1, NTL9, AT1G62420, AT2G11190, MLP31, AT2G30480, AT3G13070, DES1, AT4G19440, DAYSLEEPER,
AT3G06440, AT1G43030, AT3G11690, DIN11, AT4G23050, AT4G27652, AT2G01023, SUVR4, AT2G46787, AT3G44370, GSTU19, cPT5, AT1G06923, Hop3, AT1G26140, PRR1, AT1G30455, AT1G27090, YUC8, CRF10, FdC2, AT3G46390, FES1, AT5G16550, PUB18,
HSFA7A, AT1G42090, AGL44, AGL41, AT3G60180, ATCSLB05, TPR3, AT2G46540, BOP1, AT5G39785, NOA1, CDF1, AT2G24680, ABI2, MIR160b, AT5G14230, GLY3, AT2G42650, MPK4, AT3G15909, CLPB4, AT1G19040, CM2, AT5G03870, AT1G33415,
PPI2, AT3G05990, AT3G43357, CIPK13, AT1G77800, AT1G65230, ATERDJ3B, AT4G16880, HDG1, AT3G07540, AT3G41761, AT4G01280, SERAT2;1, AT4G39170, CRK15, AT4G28230, CDPMEK, HSP81-2, AT2G24130, AT5G35300, DFL1, KTF1, AT5G52010, AT2G12410, AT4G36390,
SK18, AT5G10320, SUV2, AT3G60110, AT1G74530, LATE, AT5G42740, AT3G32914, SGR2, AT4G28480, AT5G19390, AT2G14900, AT5G52530, AT1G73480, AT3G60610, NTRB, MSH7, CYP702A8, AT2G16895, AT2G44430, DAR4, AT4G22280, AT2G17030, AT4G03135, AGL62,
PUM9, PIP5K2, AT2G15270, AT1G02952, AT1G03290, AT4G14225, NPY5, AT1G55290, AT5G52540, HSFA2, AT2G19120, SCL30, PGR5-LIKE A, BAM3, CNGC15, AT2G34270, ABC1, AT4G10060, AT4G27595, ENODL11, PRXCA, AT1G21475, AT1G65180, AT1G08800, AT2G26920,
MDP40, AT4G35220, AT2G06960, AT1G05140, AT4G28430, AT3G53235, STS, AT5G06685, ROPGEF13, RER1B, AT1G78640, AT3G24093, AT1G13610, AT4G36988, AT5G53100, AT2G46560, AT1G52211, AT1G21550, NHX1, HDA15, MYB65, CVP2, AGD8, AT5G04670, AT2G43120,
BET9, AT4G15980, AT3G16840, AT1G21160, PSY, CYP71A14, ATPMEPCRC, SEOR1, UGP3, PLDGAMMA2, AT2G34310, AT3G15770, AT5G38220, AT1G54050, AT4G34170, CYP718, AtIPCS2, TBL2, ENH1, AT1G24148, AT4G38050, CXE16, AT1G11090, ACR5, ETR2,
EME1B, MIF2, NUDT9, AT1G60160, AT3G20180, AT2G05935, AT1G69030, MEE47, AT1G19025, GEX2, AT5G61240, AT5G54300, AT3G48900, AT4G22960, AT1G71970, AT5G16900, AT2G45840, ENP, AT5G18015, AT1G22060, CDC20.4, SLAH2, AT5G18740, AT5G50423, AT-HSFA7B,
CYP709B2, AT5G64690, AT5G09910, AT5G56040, PERK8, AT5G41900, SPA2, AT1G53180, UBC30, AT3G46070, AT3G05835, Hsp70-2, AT2G24300, AT2G43200, ACI1, AT5G60700, AT3G52630, EDA5, AT3G49030, AT5G54240, AT5G55770, AT3G51540, AT1G77520, AT4G17585, VPS26B,
AT5G49555, AT2G13116, ERD14, AT1G59860, AT3G10310, AT2G19180, AT4G39470, AT2G24748, UPB1, AT4G37710, ABCG8, AT1G34545, AT5G20130, UBC2, LYC, AT1G49032, AT1G48750, AGL61, AT1G45230, AT4G00390, HB-7, AT1G56520, AT2G15840, AT3G01400, AT2G18090,
AT2G30310, AT3G05180, AT2G27200, AT2G31141, TRM11, AT5G09480, AT3G07340, HSP17.6II, PS2, AT3G24210, FH6, AT3G42622, AT1G53200, AT1G19660, AT3G30839, AT1G31050, HSF A4A, CYCP4;3, AT5G53800, AT-HSFB2B, NUDT17, DWF4, RTFL18, SGR9, AT1G27300,
CUL2, NCED9, AT3G23310, IMS1, ACS7, YUC4, AT3G18900, AT1G59910, AT1G48360, PCNA2, UMAMIT21, SKS6, TIM50, AT4G18260, AT3G48400, AT1G09230, AT1G51340, ATSAC1, AT3G05470, POK2, FUT6, ACS6, AT3G58450, GSTF7, TO2,
SAUR28, AT4G20860, TOR, ER-ANT1, AT3G49720, APG12B, ZEU1, AT1G41827, AT1G76240, MKK3, AT5G04390, PSD3, AT2G03565, AT5G51055, SCPL51, AT2G19230, AT4G24790, AT2G20940, AT4G02920, AT1G04890, AT1G01270, UMAMIT8, AT2G21130, UGLYAH, AT5G37460,
AT1G23790, RGTA1, EXO70H1, AT5G01420, ERD10, CIPK17, ARO4, RAP2.12, GSTL2, AT4G01735, AT5G57120, AT3G15420, AT5G58540, AT1G10220, AT5G51440, ASY1, AT2G18970, AT4G40000, AT2G20142, AT5G53150, AT2G47560, AT4G10170, GME, SAC3B, HAM2,
AT3G07140, AT4G17616, AT3G07090, AT2G33350, AT2G20400, AT1G35660, AT3G06220, AT3G29110, AT1G64530, AT3G59210, HEMD, AT1G61840, AT1G30760, SNRK2-8, FDM3, AT4G25320, AT4G31450, AT4G37130, AT5G10660, SPP1, AT1G60070, AT3G27520, AT5G02170, SPA3, CPN10,
AT3G50620, AT5G57035, AT5G21020, AT4G24060, AT3G28040, NAC036, AT5G37670, AT4G14060, VIN3, AT3G14075, AT5G49530, AT5G37490, AT1G19390, AT3G43580, AT1G09060, AT4G27435, AT5G17280, ALY3, emb1427, AT2G37400, AT1G55470, LBD14, AT3G49480, AT2G30615, AT2G23090,
AT3G13310, G3Pp1, AT5G55290, AT3G19230, AT2G46375, ftsh3, AT1G19020, BIR1, AT1G69360, UNE1, AT2G47440, AT1G05640, AT2G23834, CYP71B4, Fes1A, AT4G34730, AT1G19230, BSL3, AT2G27430, ERF13, AT3G04997, SPL1, NTMC2T6.1, MEB1, AT4G16140,
HB17, AT2G13300, AT1G51020, NAC085, AT1G22420, AT4G18810, AT1G32585, CHX14, AT5G65550, AT3G61770, AT4G24910, PPCK1, AT5G39790, AT2G03610, RTFL19, AT4G29640, HB26, AT4G28162, ATL6, IQD28, AT2G32450, AT1G30300, GAUT12, AT3G62570, EMP1,
EPF2, AT4G04260, AT3G51760, CNGC5, ARR4, CDKB2;1, AT4G16920, MYB85, SUFE2, AT4G38650, AT5G56350, PYR4, AT5G51530, BAG6, CYP71B29, AT1G45403, AT1G22110, AT2G25500, AT3G53810, AT1G65250, TPK4, AT2G27290, AT1G50280, CPK9, AT5G37420,
BAM1, AT4G15545, AT5G45210, GSA2, RTFL4, AtCDC48B, AT1G19030, AT4G28890, SFC, AT3G25550, AT2G09956, CIPK7, CLASP, ARF1, AT2G43560, AT5G09800, AT5G46600, NPGR2, ATCHR12, CYP71B12, AT5G62580, AT2G27800, AT2G34370, AT3G13432, RHA1,
AT2G20650, AT2G23860, DMP2, EMB1030, AT5G51105, NPC3, SS2, MYB78, AT2G20350, AT2G31240, PUM21, SUVR5, AT1G52560, AT1G08845, AME3, IDD16, AT4G33905, AT4G20330, AT1G32730, SDG37, AT1G29220, NRT2.3, HA1, AT4G18596, AT1G77460,
FRO6, AT3G19850, NF-YC8, CYP97B3, AT4G18380, AT4G23490, AT3G54550, AT1G59550, AT2G02330, AT5G34866, AT1G67460, KAN, EMB2768, RHL41, AT5G66070, NHX4, AT3G26890, AT1G31450, AT2G05430, AT5G03400, AT5G14011, RTFL5, AUR1, AGP41, AT1G30945,
AT4G01200, AT4G13620, AT1G53450, AT1G64560, LACS8, AT4G38030, AT5G03320, AT3G02840, PUR2, AT1G10320, AT1G71000, CCD8, PLP1, AT5G19420, PUR ALPHA-1, AT4G09040, PPDK, REP, RTFL2, AT3G43654, DIR6, AT1G13850, AT2G28085, AT2G36053, ATERDJ3A,
RLP13, AT3G32047, AT5G66550, ORP4C, RAV2, AT3G05905, AT3G03855, UNE2, AT5G57070, AT3G19610, AT1G76280, AT5G46170, NDL2, AT3G44190, AGO9, IBM1, AT3G09440, RLP27, AT5G40270, CNGC1, AT1G61095, EDA10, ZFP10, AT5G48360, AT1G27150,
LCR11, AT5G40880, CRF3, AT1G66245, AT3G49055, AT4G01230, AT5G19810, AT5G07620, AT3G25150, AT3G33572, CHR4, AT1G19690, NET2C, ATSLY1, AT3G16565, AT3G15115, EMS1, ATCHX1, AT5G23710, AT5G45276, AT3G29152, AT5G57700, BHLH92, AT1G03140, AT4G14300,
HCF243, AT3G04970, AT4G23530, SBTI1.1, AT3G02500, RAN3, LINC3, AT5G50270, AT5G39600, VIP2, HB16, AT3G14452, AT1G43415, CIPK19, MGD2, GRF6, AT3G23350, AT5G05570, RABG3B, MIR159c, RLP26, AT3G28770, AT1G34575, AT5G56430, GONST3,
AT2G29810, FAP2, AT4G14272, ARFA1F, AT1G18460, AT1G05170, AT5G37340, AT5G48175, AOP3, AT5G28580, EMB3131, AT4G03063, AT2G44320, AT2G28450, FLS1, SUVH5, HSF4, AT5G03370, AT3G49000, AT2G32140, AT5G55610, DAR6, BPM4, AT3G05327, RABA1f,
OFP8, AT4G11911, MIR850, NLA, AT2G27630, PGP10, FKF1, AT4G18250, AT1G13200, AT4G26488, AT4G30450, AT3G56720, TPL, AT2G11180, AT1G52870, HTB9, ZIP4, AT3G13227, RABA5E, UBP21, AT5G11140, AT4G35710, AT4G23040, AT1G50580, TPS5,
AT1G67035, AT5G16030, CRR2, NAC2, HA3, AT1G13310, AT3G26510, IDD14, NCED3, CYP71B13, AT2G15960, NUDX14, AT3G33058, AT1G70950, AT3G26235, AT4G32750, SK19, AT2G29500, AT5G21970, AT4G09580, AT1G31370, ELF4-L3, AT5G61190, AT5G43660, AT1G14200,
SPL12, JAZ10
